Myeloid-derived suppressor cell, Spleen
Homo sapiens, CellMarker 2.0

Papers: Folate Receptor Beta Designates Immunosuppressive Tumor-Associated Myeloid Cells That Can Be Reprogrammed with Folate-Targeted Drugs. Cancer research 2020 (PMID 33203700)
Tissue: Spleen
Condition: normal

Marker genes (1):
- FOLR2 (folate receptor beta): experiment (PMID 33203700)
